# hypophosphatemia

Organism: Rattus norvegicus
Source: Alliance of Genome Resources disease annotations
Evidence codes: IEA electronic annotation; IEP expression pattern

A phosphorus metabolism disease that is characterized by hypophosphatemia and the symptoms of osteomalacia including bone pain, skeletal deformities and osteoarthritis.

Associated genes (2):
- Fgf23 (fibroblast growth factor 23): implicated via orthology, IEA based on FGF23 (Hsa)
- Slc34a1 (solute carrier family 34 member 1): marker, IEP PMID:20466874

Further genes annotated to more specific terms (10):
Pdzk1 Fgf2 Nherf2 Clcn5 Nherf4 Dmp1 Phex Slc34a3 Nherf1 Fam20c

Identifier: DOID:0050336
Synonyms: hypophosphatemias
Parent terms: is a phosphorus metabolism disease
Child terms with annotated genes: hypophosphatemic nephrolithiasis/osteoporosis (5); Hypophosphatemic Rickets (8); Familial Hypophosphatemia (8)
